Organism: Xenopus laevis
Source: Alliance of Genome Resources disease annotations
Evidence codes: IEA electronic annotation

Associated genes (1):
- dnaaf2.L (dynein, axonemal, assembly factor 2 L homeolog): implicated via orthology, IEA based on DNAAF2 (Hsa)

Disease: primary ciliary dyskinesia 10
A primary ciliary dyskinesia that is characterized by outer and inner dynein arm absence, chronic otitis media, sinusitis, recurrent pneumonia and variable occurrence of situs inversus and has material basis in homozygous mutation in the KTU gene on chromosome 14q21.
Identifier: DOID:0110612
Synonyms: CILD10; DNAAF2-RELATED CONDITION; primary ciliary dyskinesia 10, with or without situs inversus
Parent terms: is a primary ciliary dyskinesia
